Organism: Homo sapiens
Source: Harmonizome dataset HMDB Metabolites of Enzymes
Set type: metabolite
Association: protein-metabolite associations by manual literature curation
Measurement: association by literature curation

Genes (26):
- P4HB (prolyl 4-hydroxylase subunit beta)
- LPL (lipoprotein lipase)
- LIPG (lipase G, endothelial type)
- DGAT2 (diacylglycerol O-acyltransferase 2)
- PNPLA4 (patatin like domain 4, phospholipase and triacylglycerol lipase)
- MOGAT2 (monoacylglycerol O-acyltransferase 2)
- CEL (carboxyl ester lipase)
- LIPE (lipase E, hormone sensitive type)
- PNLIPRP1 (pancreatic lipase related protein 1)
- GPAT3 (glycerol-3-phosphate acyltransferase 3)
- APOC2 (apolipoprotein C2)
- PLB1 (phospholipase B1)
- PNPLA3 (patatin like domain 3, 1-acylglycerol-3-phosphate O-acyltransferase)
- MOGAT1 (monoacylglycerol O-acyltransferase 1)
- PNLIPRP3 (pancreatic lipase related protein 3)
- DGAT1 (diacylglycerol O-acyltransferase 1)
- PNLIP (pancreatic lipase)
- PLIN4 (perilipin 4)
- PNPLA2 (patatin like domain 2, triacylglycerol lipase)
- PNLIPRP2 (pancreatic lipase related protein 2 (gene/pseudogene))
- LIPC (lipase C, hepatic type)
- CES1 (carboxylesterase 1)
- MOGAT3 (monoacylglycerol O-acyltransferase 3)
- MTTP (microsomal triglyceride transfer protein)
- LIPF (lipase F, gastric type)
- MGLL (monoglyceride lipase)

Gene list: TG(22:5(7Z,10Z,13Z,16Z,19Z)/18:1(9Z)/22:5(7Z,10Z,13Z,16Z,19Z))[iso3]
Link: http://www.hmdb.ca/metabolites/HMDB10544
